Organism: Dictyostelium discoideum
Source: Gene Ontology annotations
Aspect: molecular function
Evidence codes: IBA biological aspect of ancestor

Genes annotated directly: enables, IBA (4):
DDB_G0280019, DDB_G0286443, DDB_G0285969, PFP1

GO term: glyoxalase III activity
Catalysis of the reaction: methylglyoxal + H2O = D-lactate.
Identifier: GO:0019172
Synonyms: (R)-lactate hydro-lyase; D-lactate dehydratase
Parent terms: is a hydro-lyase activity
